hydroxymethylglutaryl-CoA lyase activity
Gallus gallus, Gene Ontology annotations

Catalysis of the reaction: (S)-3-hydroxy-3-methylglutaryl-CoA = acetoacetate + acetyl-CoA.

Identifier: GO:0004419
Parent terms: is a oxo-acid-lyase activity
Aspect: molecular function
Evidence codes: IBA biological aspect of ancestor; IDA direct assay; IEA electronic annotation; ISS sequence or structural similarity

Genes annotated directly (2):
- HMGCL (3-hydroxymethyl-3-methylglutaryl-CoA lyase): enables, IDA PMID:22865860; IEA; IBA; ISS
- HMGCLL1 (3-hydroxy-3-methylglutaryl-CoA lyase like 1): enables, IEA
